succinate transmembrane transporter activity (GO:0015141)
Drosophila melanogaster, FlyEnrichr library GO Molecular Function 2018

Set type: genes annotated to a Gene Ontology molecular function

Genes (10):
- Bmcp (bmcp)
- CG16736 (uncharacterized protein)
- CG33934 (uncharacterized protein)
- CG7309 (uncharacterized protein)
- Dic1 (Dicarboxylate carrier 1)
- Dic2 (Dicarboxylate carrier 2)
- Dic3 (Dicarboxylate carrier 3)
- Dic4 (Dicarboxylate carrier 4)
- Indy (I'm not dead yet)
- Indy-2 (I'm not dead yet 2)
